microRNA set: PRAMEF8
Species: Homo sapiens
Database: miEAA, miRTarBase mature

microRNAs (2):
- hsa-miR-100-3p
- hsa-miR-203a-3p
